Organism: Homo sapiens
Source: Rat Genome Database disease ontology annotations
Evidence codes: EXP inferred from experiment; IAGP association of genotype and phenotype

Genes annotated directly (1):
- EYA4 (EYA transcriptional coactivator and phosphatase 4): EXP from CTD; IAGP from ClinVar; IAGP from OMIM; 8 more

Disease: autosomal dominant nonsyndromic deafness 10
An autosomal dominant nonsyndromic deafness that is characterized by postlingual onset in the third or forth decade of life with a flat or gently downsloping audioprofiles and has material basis in mutation in the EYA4 gene on chromosome 6q23.
Identifier: DOID:0110542
Synonyms: autosomal dominant deafness 10; AUTOSOMAL DOMINANT NONSYNDROMIC HEARING LOSS 10; DFNA10
Parent terms: is a autosomal dominant nonsyndromic deafness
